Transcription factor: FOXM1 (forkhead box M1)
Species: Homo sapiens
Database: ChEA3, ARCHS4 co-expression library
Content: the 300 genes whose expression follows the factor's most closely across public RNA-seq samples

Co-expressed genes (300):
NCAPD2, KIFC1, LMNB2, INCENP, SSRP1, TPX2, MYBL2, HDGF, EIF4G1, PRRC2A, HNRNPUL1, U2AF2, RACGAP1, CDCA5, NACC1, LMNB1, E2F1, GANAB, TRIM28, IQGAP3, RECQL4, HCFC1, HNRNPL, ESPL1, ANLN,
CAD, PLK1, NCAPG2, NSD2, ILF3, HNRNPAB, VARS1, LRRC59, PRPF19, KPNB1, IRAK1, CEP55, STIP1, UBE2S, KIF20A, PKM, KIF2C, SPAG5, ARHGAP11A, MAZ, RCC2, EIF5A, PRPF8, TUBB, PRC1,
FKBP4, YBX1, LARP1, ATAD3A, ALYREF, RANGAP1, PKMYT1, CDC20, KIF4A, POLE, EIF3B, USP5, FANCI, H2AX, GCN1, RRM2, RCC1, TICRR, KIF18B, DDX11, CKAP5, AHCY, TFDP1, NCAPH, SCRIB,
NT5DC2, POLD1, MCM4, CHAF1A, TROAP, CCNF, HASPIN, PES1, TRAF7, MYBBP1A, ANKRD52, JPT2, PSMD3, RAVER1, TACC3, DAZAP1, ATAD2, CARM1, TCF19, PRKCSH, CENPO, HMGA1, NOC2L, KIF11, CLUH,
SNRNP200, INTS1, CHERP, PKN3, TONSL, SF3B3, BUB1B, BOP1, NONO, PRKDC, CCNA2, NUP188, MDC1, WDR5, IPO7, TRIP13, SAPCD2, CDC25A, FUS, TUBA1B, EIF3C, GTSE1, TCF3, SRRT, SLC7A1,
IPO4, ARHGDIA, CDCA8, KIF23, NUP205, SMC1A, TTLL12, PPP1R14B, GAPDH, ZNF598, MCM3, RAD23B, PPM1G, EEF2, SLC25A10, POM121, ACTN4, PAICS, TCOF1, TK1, SAE1, UBA1, MTHFD1, SMG5, CHD4,
PA2G4, TYMS, MCM7, MTA2, TIMELESS, CDT1, SLC4A2, CCT3, IPO5, TMPO, ACLY, SENP3, UBQLN4, SMC4, DHFR, ERF, BAG6, NCAPD3, FEN1, PSMD2, AKT1S1, SLC1A5, HJURP, GATAD2A, SF3B2,
ICMT, BUB1, POLR1A, TSSK5P, CHTF18, NSUN2, ENTR1, PIP5K1A, THOP1, RPL8, SNRPA, XPO1, CIZ1, PYCR1, DHX37, CCT7, TUBB4B, CSE1L, CBX2, SHCBP1, SMPD4, BIRC5, PTMS, SZRD1, PRMT1,
PTPA, PARP1, GTF3C1, SERBP1, KHSRP, TKT, CCT5, NCAPG, CLPTM1L, MTA1, TAF15, AURKA, ATN1, SF3A2, NELFB, LIG1, PHF19, ZNF512B, BLTP2, DAG1, TAF6, ATXN2L, FANCA, RAD54L, ECT2,
SACK1D, CDH24, PCNX3, TRRAP, TRAP1, MCM5, SF3A1, FSCN1, DEPDC1, B4GALT2, SYDE1, CDK16, HNRNPU, PFAS, ZWINT, HMMR, SMARCD1, DHX9, FLNA, MELK, LONP1, UBAP2L, UBTF, DDX54, SRSF1,
HIRA, HSPD1, CDC6, AURKB, CPSF7, PDAP1, TEAD4, CDCA3, TOPBP1, SUPT16H, SHMT2, DDB1, SETD1A, FBXL19, INPPL1, NPLOC4, STRN4, SF3B4, PLCB3, SCAF1, DYNC2I2, EIF4H, FANCG, UHRF1, LRFN4,
SLC7A5, NOLC1, PPP5C, CPSF1, HUWE1, ABL1, CTPS1, PGAM5, RRP1B, POFUT1, DNAAF5, HNRNPA3, HNRNPUL2-BSCL2, WIZ, HYOU1, SH3GL1, SART1, CCNB1, HDLBP, POLD2, CDCA2, NEMP1, SAMD1, RNF40, PCNA
